# thyrotropin-releasing hormone receptor binding

Organism: Rattus norvegicus
Source: Gene Ontology annotations
Aspect: molecular function
Evidence codes: IBA biological aspect of ancestor; IEA electronic annotation; ISO sequence orthology; ISS sequence or structural similarity

Binding to a receptor for thyrotropin-releasing hormone, a tripeptide hormone that is produced by the hypothalamus and stimulates the release of thyroid-stimulating hormone (TSH) and prolactin by the anterior pituitary.

Genes annotated directly (3):
- Gpha2 (glycoprotein hormone subunit alpha 2): enables, IBA; IEA; ISO
- Gphb5 (glycoprotein hormone subunit beta 5): enables, ISO
- Psmc5 (proteasome 26S subunit, ATPase 5): enables, ISS; IEA; ISO

Identifier: GO:0031531
Synonyms: thyrotropin releasing hormone receptor binding
Parent terms: is a G protein-coupled receptor binding; is a peptide hormone receptor binding
